Organism: Homo sapiens
Source: Enrichr library DisGeNET
Set type: genes associated with a disease
Resource: https://www.disgenet.org

Genes (12):
- NR5A1 (nuclear receptor subfamily 5 group A member 1)
- TP53 (tumor protein p53)
- AKR1B1 (aldo-keto reductase family 1 member B)
- APRT (adenine phosphoribosyltransferase)
- CITED2 (Cbp/p300 interacting transactivator with ED-rich tail 2)
- PBX1 (PBX homeobox 1)
- SDHB (succinate dehydrogenase complex iron sulfur subunit B)
- TGM2 (transglutaminase 2)
- ANTXR2 (ANTXR cell adhesion molecule 2)
- CGA (glycoprotein hormones, alpha polypeptide)
- TPO (thyroid peroxidase)
- WNT4 (Wnt family member 4)

Set: Adrenal Gland Diseases
